Set: Mouse 295 CA3
Species: Mus musculus
Database: Enrichr library Allen Brain Atlas 10x scRNA 2021
Set type: marker genes of a cell type
Resource: https://portal.brain-map.org/

Up-regulated or higher (667):
Top2b, Mindy3, B4galnt4, Ppp1r13b, Ccnl2, Kdm2b, Snhg12, Uba1, Fbxl20, Trappc11, Cep89, Cep78, Ercc6, Stim1, Nectin3, Atosa, Zfp523, Hnrnph3, Slitrk2, Dgkd, Prpf38a, Rfwd3, Cfap54, Zfc3h1, Slc29a4,
Whr1, Bod1l, Gabpb1, Ranbp2, Ctr9, Ndufc2, Pcsk1, Ptov1, Wdr73, Clmn, Tcte2, Mettl16, Adam15, Trim46, Pard3, Ccar1, Hdac1, Zfp532, Cers5, Tead1, Tmem120b, Gdf10, 2900079G21Rik, Bok, Cep162,
Rapgef1, Paqr9, Tgs1, Ndufaf2, Dbnl, Ctdspl2, Sp4, Fbxo38, Ttc39c, Map4k3, 1500009L16Rik, Srp54a, Wscd2, Orai2, Stk4, Spns2, Rexo2, Krtcap2, Rgmb, Slc50a1, Dars1, Pnck, Gm8186, Cblb, TAZ,
Paip1, Rictor, Adam11, Tnfrsf21, Ubac2, Fam117b, Tug1, Erlec1, Fam120c, Prpf39, Mtif2, Pygb, Porcn, Usp24, Kbtbd11, Bhlhb9, Alg10, Traf5, Mios, Unc5a, Rab34, Ano6, Fbxw5, Kansl3, Ints6l,
Ptpn3, Plch2, Camkmt, Dcaf11, Uhrf2, Wdr6, Gm9856, Gpatch1, Tmem9, Cpne2, Stx16, Tmem19, Cnot2, Ipo7, Ferry3, Ndufv2, Eml2, Pi4kb, Ypel5, Orc2, Tmem170b, Pcbp3, Mier1, Zfp507, Zfp120,
Pigq, Xpnpep1, Tbc1d32, Fbxl14, Shfl, Dyrk2, Cdc42bpb, Sgce, Setx, Scyl2, Micu1, B3glct, Shtn1, Insig2, Fam171a2, Dnm2, Tnpo2, Zfp652, Kdm5b, Cpeb4, Mettl24, Tspan17, Mtfp1, Ptdss2, Psmd14,
Fip1l1, Sfswap, Kcmf1, Alyref, Celsr3, Ppp4r4, Jkamp, Arhgap15, Tcerg1, Rnpep, Fam217b, Dph5, GM47283, Sdccag8, Zfp263, Lekr1, Ric1, Magee1, Lyst, Dpp8, Sfr1, Fosl2, Fars2, Numa1, Faah,
Gm37240, Etf1, Hap1, Dhx9, Cabp7, Tial1, Abcf1, Trim23, Sh3glb1, Xrn2, Pnpt1, Parp8, Ppp6r2, Taf15, Ksr1, Tmem243, Pdlim7, Add3, Usp45, Pgap1, St7, Snrpn, Thoc2, Mkks, Stag2,
AI314180, Ppib, Elmo2, Mok, Acly, Stard7, C9orf72, Zfp292, Thoc3, Bicral, Dpm2, AC161199.1, Ogfod2, Efna3, Akap13, Asxl1, Telo2, Kmt5b, Stk16, Prxl2b, Gm15446, Fstl1, Nae1, Gnpat, Pmm1,
Hmox2, Thrsp, Rbis, Wscd1, Stk3, Tpp1, Tut4, Gm43016, Ppp4r3b, Sec16a, Ints6, Eapp, Cdc73, Ppp6r3, mt-Atp8, Sp3, Fyco1, Prex2, Narf, Gdap2, Cacul1, Cyb5r4, Slc44a1, Gpbp1l1, Slc4a7,
Anapc16, Cul1, Zfr2, Ppp1r14c, Klhl12, Rbm4b, Exoc3, Tpd52l1, Klhl28, Fbxl9, Prpf4b, Ndufa3, Ccser2, Snx1, Aqp11, Bbof1, Rpgrip1l, Zfp799, Fkbp15, Tmx3, Tbc1d13, Rab3ip, Dtnbos, Cep104, Zfp738,
Ubap2l, Zfp207, Zfp280d, Abhd17b, Mrpl15, Vldlr, Carnmt1, Ints8, Elp2, Copz1, Psma3, Kcnc3, Picalm, Rpl36al, Snx2, Rnf32, Nck2, GM26733, Rbm5, Rbbp5, Zbtb11, Snrpd3, Kri1, Cbx7, Clptm1l,
Dync2h1, Mbtps2, Trappc8, Rps21, Drg1, Riok3, 4933406I18Rik, Mrpl48, 2610008E11Rik, Vgll3, Mfhas1, Pdk2, Ezh1, Eea1, Lrp12, Mlec, Htra2, Arhgap17, Parva, Ppfia4, Cnpy3, Naa15, Actr6, Ehmt2, Tent4a,
Dph6, Med25, Elavl1, Flrt3, Trpc7, Tceal3, Chordc1, Cradd, Tmem267, Sh3bp5, Agfg2, Ep300, Rps15a, Kdsr, Ssrp1, Bbx, Alg6, Tmem33, Cog7, Sipa1l3, Anapc1, Socs2, Vps33a, GM26804, Fgd4,
Traf3ip2os1, Mettl23, Ehmt1, Gm38393, Ebag9, Mtln, Ndufab1, Snx13, Slit1, Xrn1, Adcy5, Rars2, Spcs2, Mpv17l, Nrbp2, Aamp, Snrnp48, Gpr173, Zhx3, Tmem175, Copg2, Nfkb1, Me2, Plxna1, Pdk3,
Zfp950, Pdcd2l, Fam13c, Nhsl1, Uxs1, Eml4, Paxbp1, Tia1, Sh3gl3, Sccpdh, Greb1l, Fam91a1, Camkk1, Lias, Stard3nl, Gpbp1, Praf2, Asphd1, Tmem222, Lrrc8d, Thyn1, Foxj3, Ist1, Dennd4c, Rcc1,
Katnip, Dnah9, Efnb3, Pakap, Thap12, Rpn2, Mpv17, Lmtk3, Rsrc1, Ttc8, Cetn4, Srsf10, Rev1, Chd4, Rnf19a, Rif1, Bsdc1, Dixdc1, Ppp2r3a, Anp32b, Slitrk4, Sacm1l, Hectd1, Pcnx1, Prkaa1,
Glt8d1, Shoc2, Prkdc, Cyth1, Fam110b, Anapc4, Htr4, Tent2, Clint1, Rpl15, Dnajc16, Sec22a, Senp7, Acaca, Zfp553, Shank3, Arl14ep, Ankhd1, Cdc23, Apoo, Kat6a, Eef1b2, Nme7, Tasor, Mfap3,
Laptm4a, Phf6, Ino80d, Dock11, Hnrnpm, Ube2g2, Smarcad1, Sp3os, Fhit, Inafm2, Tmem126a, Rundc3b, Vps36, Pnrc1, Epm2a, Usf3, Uggt2, Trappc5, Zfp141, Rabac1, Naa38, Cep20, Parn, Tmem135, Fam13a,
Chd8, Stx6, Eif4b, Baz2a, Ar, Ndn, Zscan18, Chfr, Armh3, Zfp763, Snx32, Med24, Cfap74, Atad2b, Stx17, Exoc6, Mturn, Tbc1d8b, Atp2b3, Tmem138, Daam1, Tcaim, Vps13d, Nprl3, Lin7c,
Wapl, Fam229b, Gm19710, Ak4, Eny2, Lztfl1, Pfkl, Zc3h6, Kcns1, Oscp1, Tnrc6a, Rbbp7, Trpm3, Sacs, Gpr162, Prdm10, Ufm1, Pikfyve, Xiap, Flnb, Amn1, Dbn1, Phip, Mcmbp, Zfp236,
Nxf1, Mtmr3, Znrf2, Tmem250, Zfp346, Nek9, Timcc, Phkb, Itch, Eif2a, Spcs1, Zfp322a, Supt6, Cep112, Slmap, Mpdz, Rpgr, Pdss2, Sfmbt1, Abl2, Nr2c2, Ddx10, Pi4k2a, Tasor2, Mcts1,
Zfhx2, Ints13, Rchy1, Fbxw4, Msl1, AC165953.2, Camta2, Actl6a, Gpr45, Fermt2, Popdc3, Nrdc, Kdm4c, 6030443J06Rik, Fbxo36, Ssr3, Ccdc112, Sptlc1, Irak1, Mphosph8, Gm26691, Ip6k2, Atraid, Cops8, GM28285,
Neurl1b, Nup35, Arhgef25, Me1, Bag4, Lmln, Kdelr1, Kndc1, Ube2q2, Tmed7, Slc9a1, Nek1, Pex1, Syngap1, Zbtb20, Hdgfl2, Mbtps1, Acvr2a, Sarnp, Pcif1, Chtf8, Crtc1, Myef2, Rab27a, Klhl24,
Ccdc148, Dipk1a, Fam220a, Spink10, Nap1l4, Coq3, Rragd, Nt5c2, Rspry1, Rasa1, Cand1, Pomgnt2, Cep85l, Ift56, Yme1l1, Suz12, Lrrtm1, Ralgps2, Sgpp1, Rnf4, Rnf128, Ibtk, Agpat3, Lrrn2, Nexmif,
Igsf8, Zfta, CYHR1, Acsl6, Rnf182, Msrb1, Efnb2, Ggct, Ptpn12, Clk1, Zscan26, Mettl15, Rnf146, Fam114a2, Cfap418, Lrrc45, Stim2, Mbip, Zfp973, Mnat1, 2410002F23Rik, Trpc1, Gtf2f1, Garem1, Kpna4,
Ap1g1, Fsd1l, Tfdp1, Lman2l, Ssb, Colgalt1, Pwwp2a, Agpat4, Slc25a32, Map2k2, Wnt7b, Ankrd6, Tcp1, Gm20696, Manf, Polr1f, Klhl26

Down-regulated or lower (15):
Stmn1, Dpp10, Gabra1, Farp1, Cacng2, Kcnh7, Septin11, Etl4, Nmnat2, Adcy1, Cacnb4, Ntm, Dgki, Tmsb10, Mef2c
